female gamete generation
Macaca mulatta, Gene Ontology annotations

Generation of the female gamete; specialised haploid cells produced by meiosis and along with a male gamete takes part in sexual reproduction.

Identifier: GO:0007292
Parent terms: is a gamete generation
Child terms with annotated genes: female meiotic nuclear division (16); ovulation (2); oogenesis (43)
Aspect: biological process
Evidence codes: IEA electronic annotation

Genes annotated directly: involved in, IEA (11):
GDF9, DCAF13, LOC698056, KIF5B, SPO11, HROB, MCM8, M1AP, BMP15, MCM9, KIF5C

Further genes annotated to more specific terms (57):
TDRD6 TDRD1 TNFAIP6 MEI4 HPGD TDRD7 WASHC5 EDN1 NPR2 LSM14B NANOS2 WEE2 BMPR1B SKA1 TDRKH REC114 ZNF830 NPPC PABPC4L KMT2D MOS TOP2A RAB24 TDRD5 MEIOC
NANOS1 SPIRE1 EDNRA ZP3 IHO1 SKA3 TRIP13 KAT8 ZAR1 PABPC1L ORC4 NRIP1 DDB1 ZGLP1 STRA8 RBM46 HSF2BP HORMAD1 PIWIL2 MEIOB YTHDC2 MDK ZAR1L SKA2 PTN
NDC80 PLD6 MARF1 YTHDF2 NANOS3 SPIRE2 C7H14orf39
